Costimulation by the CD28 family
Rattus norvegicus, Reactome, Enrichment Map gene sets

Identifier: 10185013
Note: members projected from human orthologs

Genes (75):
Ppp2ca Ppp2r5b RT1-Ha Pik3cd Icoslg Ptpn11 Cd28 RT1-Hb-ps1 Icos Ppp2cb Pik3cb Grb2 Akt1 Cd3g Pik3r1 Cd3d ENSRNOG00000070909 Cd4 Lyn Pdcd1lg2 RT1-Db1 Ppp2r5d Csk Mlst8 Map3k8
Ppp2r5a Pik3r3 Pik3r6 RT1-Db2 Prr5 Map3k14 Trav19 Src Ppp2r1a Cd247 Cd274 Pdpk1 Grap2 RT1-Bb Pik3r2 Ctla4 Mapkap1 Vav1 Cd3e Pdcd1 RT1-Da Pik3cg Pik3ca Akt2 Fyn
Them4 Tnfrsf14 RT1-Ba Pak3 Rictor ENSRNOG00000065955 Ppp2r5e Pik3r5 Akt3 Ptpn6 Btla Yes1 Trib3 Ppp2r5c Cdc42 ENSRNOG00000065908 Ppp2r1b Cd80 Cd86 Lck Rac1 Mtor Pak2 Trbv16 Pak1
